Organism: Canis lupus familiaris
Source: Gene Ontology annotations
Aspect: molecular function
Evidence codes: IBA biological aspect of ancestor; IEA electronic annotation

Genes annotated directly (2):
- TRPM2 (transient receptor potential cation channel subfamily M member 2): enables, IBA; IEA
- TRPM8 (transient receptor potential cation channel subfamily M member 8): enables, IBA; IEA

Genes annotated directly: enables, IEA (5):
- MCOLN1 (mucolipin TRP cation channel 1)
- P2RX1 (purinergic receptor P2X 1)
- P2RX4 (purinergic receptor P2X 4)
- TRPM4 (transient receptor potential cation channel subfamily M member 4)
- TRPM5 (transient receptor potential cation channel subfamily M member 5)

Further genes annotated to more specific terms (20):
GRIN2D, TPCN1, GRIN1, GRIN2A, TPCN2, ITPR1, ITPR2, GRIK3, MCOLN2, RYR3, RYR2, PKD2, GRIN2B, RYR1, TRPA1, MCOLN3, BNIP1, ITPR3, TRPV1, GRIK2

GO term: ligand-gated calcium channel activity
Enables the transmembrane transfer of a calcium ions by a channel that opens when a specific ligand has been bound by the channel complex or one of its constituent parts.
Identifier: GO:0099604
Parent terms: is a calcium channel activity; is a ligand-gated monoatomic cation channel activity
Child terms with annotated genes: intracellularly gated calcium channel activity (16); glutamate-gated calcium ion channel activity (6)
